Organism: Drosophila melanogaster
Source: Alliance of Genome Resources disease annotations
Evidence codes: IEA electronic annotation

Associated genes (6):
- nAChRalpha2 (nicotinic Acetylcholine Receptor alpha2): implicated via orthology, IEA based on Chrne (Mmu)
- nAChRbeta1 (nicotinic Acetylcholine Receptor beta1): implicated via orthology, IEA based on CHRNE (Hsa), Chrne (Mmu)
- nAChRalpha1 (nicotinic Acetylcholine Receptor alpha1): implicated via orthology, IEA based on Chrne (Mmu)
- nAChRalpha3 (nicotinic Acetylcholine Receptor alpha3): implicated via orthology, IEA based on Chrne (Mmu)
- nAChRalpha4 (nicotinic Acetylcholine Receptor alpha4): implicated via orthology, IEA based on Chrne (Mmu)
- nAChRbeta2 (nicotinic Acetylcholine Receptor beta2): implicated via orthology, IEA based on Chrne (Mmu)

Disease: congenital myasthenic syndrome 4A
A congenital myasthenic syndrome characterized by postsynaptic neuromuscular junction defects, early-onset progressive muscle weakness, and prolonged opening and activity of the acetylcholine receptor channel that has material basis in heterozygous or rarely biallelic mutation in the CHRNE gene on chromosome 17p13.
Identifier: DOID:0110678
Synonyms: CMS1A1; CMS4A; CMS Ia1; congenital myasthenic syndrome 4A, slow-channel; Congenital Myasthenic Syndrome Type Ia1; congenital myasthenic syndrometype Ia1
Parent terms: is a autosomal dominant disease; is a autosomal recessive disease; is a congenital myasthenic syndrome 4
